# negative regulation of protection from non-homologous end joining at telomere

Organism: Canis lupus familiaris
Source: Gene Ontology annotations
Aspect: biological process
Evidence codes: IEA electronic annotation

Any process that stops, prevents or reduces the frequency, rate or extent of protection from non-homologous end joining at telomere.

Genes annotated directly (2):
- ERCC4 (ERCC excision repair 4, endonuclease catalytic subunit): involved in, IEA
- XRCC1 (X-ray repair cross complementing 1): involved in, IEA

Identifier: GO:1905765
Synonyms: down regulation of protection from NHEJ-mediated telomere fusion; down regulation of protection from non-homologous end joining at telomere; down-regulation of protection from NHEJ-mediated telomere fusion; down-regulation of protection from non-homologous end joining at telomere; downregulation of protection from NHEJ-mediated telomere fusion; downregulation of protection from non-homologous end joining at telomere
Parent terms: is a negative regulation of telomere capping; is a negative regulation of telomere maintenance in response to DNA damage; is a regulation of protection from non-homologous end joining at telomere
Regulates: negatively regulates protection from non-homologous end joining at telomere
